Organism: Mus musculus
Source: miEAA, miRBase Seed family mature

microRNAs (1):
- mmu-miR-2183

microRNA set: UGAACCC
